Set: GPD2
Species: Homo sapiens
Database: Enrichr library BioPlex 2017
Set type: proteins that physically interact with the named protein or belong to its complex
Resource: http://bioplex.hms.harvard.edu/

Genes (14):
GDPD5, HAX1, HDAC10, NPY2R, NUFIP1, PACC1, PCDHGB1, PLEKHG7, PVR, SLC39A4, SLC39A8, SLC8A3, TRAPPC10, WDFY2
